# malonyl-CoA decarboxylase activity

Organism: Rattus norvegicus
Source: Gene Ontology annotations
Aspect: molecular function
Evidence codes: EXP inferred from experiment; IBA biological aspect of ancestor; IDA direct assay; IEA electronic annotation; ISO sequence orthology

Catalysis of the reaction: malonyl-CoA = acetyl-CoA + CO2.

Genes annotated directly (1):
- Mlycd (malonyl-CoA decarboxylase): enables, EXP PMID:10229677; IDA PMID:12065578; EXP PMID:12297032; IDA PMID:16298369; 4 more

Identifier: GO:0050080
Parent terms: is a carboxy-lyase activity
